Stromal cells, Ovary
Homo sapiens, singleCellBase

Subtypes: Healthy stroma; Ovarian stromal cells
Papers: Single-cell reconstruction of follicular remodeling in the Human adult ovary
Tissue: Ovary

Markers, PMID 31320652 (2):
GPRC5A TNFRSF12A

Markers, PMID 31320652 (2):
ARID5B GNL3
